# positive regulation of hematopoietic stem cell migration

Organism: Homo sapiens
Source: Gene Ontology annotations
Aspect: biological process
Evidence codes: IEA electronic annotation; IMP mutant phenotype; ISS sequence or structural similarity

Any process that activates or increases the frequency, rate or extent of hematopoietic stem cell migration.

Genes annotated directly (2):
- CCR2 (C-C motif chemokine receptor 2): involved in, ISS; IEA
- PTPRC (protein tyrosine phosphatase receptor type C): involved in, IMP (occurs in hematopoietic cell; occurs in CD34-positive, CD38-positive common lymphoid progenitor) PMID:21911094

Identifier: GO:2000473
Synonyms: positive regulation of hemopoietic stem cell migration
Parent terms: is a positive regulation of cell migration; is a regulation of hematopoietic stem cell migration
Regulates: positively regulates hematopoietic stem cell migration
